# Carnitine Synthesis

Organism: Mus musculus
Source: SMPDB, Enrichment Map gene sets
Note: members projected from human orthologs

Genes (5):
Aldh9a1, Bbox1, Setd7, Tmlhe, Shmt1

Identifier: SMP0000465
